glutaminyl-tRNA aminoacylation
Rattus norvegicus, Gene Ontology annotations

The process of coupling glutamine to glutaminyl-tRNA, catalyzed by glutaminyl-tRNA synthetase. The glutaminyl-tRNA synthetase is a class-I synthetase. The activated amino acid is transferred to the 2'-OH group of a glutamine-accetping tRNA. The 2'-O-aminoacyl-tRNA will ultimately migrate to the 3' position via transesterification.

Identifier: GO:0006425
Parent terms: is a tRNA aminoacylation for protein translation
Aspect: biological process
Evidence codes: IBA biological aspect of ancestor; IEA electronic annotation; ISO sequence orthology; ISS sequence or structural similarity

Genes annotated directly (2):
- Lars1 (leucyl-tRNA synthetase 1): involved in, ISO
- Qars1 (glutaminyl-tRNA synthetase 1): involved in, IEA; ISS; IBA; ISO
